regulation of proteasomal ubiquitin-dependent protein catabolic process
Xenopus tropicalis, Gene Ontology annotations

Any process that modulates the frequency, rate or extent of the breakdown of a protein or peptide by hydrolysis of its peptide bonds, initiated by the covalent attachment of ubiquitin, and mediated by the proteasome.

Identifier: GO:0032434
Parent terms: is a regulation of proteasomal protein catabolic process; is a regulation of ubiquitin-dependent protein catabolic process
Regulates: regulates proteasome-mediated ubiquitin-dependent protein catabolic process
Child terms with annotated genes: negative regulation of proteasomal ubiquitin-dependent protein catabolic process (5); positive regulation of proteasomal ubiquitin-dependent protein catabolic process (17); regulation of SCF-dependent proteasomal ubiquitin-dependent protein catabolic process (1); regulation of anaphase-promoting complex-dependent catabolic process (3)
Aspect: biological process
Evidence codes: IBA biological aspect of ancestor; IEA electronic annotation

Genes annotated directly (3):
- desi1 (desumoylating isopeptidase 1): involved in, IBA
- dda1 (DET1 and DDB1 associated 1): acts upstream of or within, IEA
- commd1 (copper metabolism domain containing 1): involved in, IBA

Further genes annotated to more specific terms (21):
- axin2 (axin 2)
- cdc20 (cell division cycle 20)
- cdc20b (cell division cycle 20B)
- clu (clusterin)
- csnk1e (casein kinase 1 epsilon)
- det1 (DET1, COP1 ubiquitin ligase partner)
- fbxo22 (F-box protein 22)
- fhit (fragile histidine triad)
- fzr1 (fizzy/cell division cycle 20 related 1)
- gsk3a (glycogen synthase kinase 3 alpha)
- gsk3b (glycogen synthase kinase 3 beta)
- klhl40 (kelch like family member 40)
- LOC116406464
- n4bp1 (nedd4 binding protein 1)
- pabir2 (PABIR family member 2)
- rnf180 (ring finger protein 180)
- socs4 (suppressor of cytokine signaling 4)
- styx (serine/threonine/tyrosine interacting protein)
- trib1 (tribbles pseudokinase 1)
- trib2 (tribbles pseudokinase 2)
- ubxn1 (UBX domain protein 1)
